Organism: Homo sapiens
Source: Enrichr library GO Molecular Function 2026
Set type: genes annotated to a Gene Ontology molecular function
Resource: http://www.geneontology.org/

Genes (29):
CCNA1, CCNA2, CCNB1, CCNB2, CCNB3, CCNC, CCND1, CCND2, CCND3, CCNE1, CCNE2, CCNF, CCNG1, CCNG2, CCNH, CCNI, CCNI2, CCNJ, CCNJL, CCNL1, CCNL2, CCNO, CCNP, CCNQ, CCNY,
CDK4, CDKN1B, CNPPD1, SAP30BP

Gene set: Cyclin-dependent Protein Kinase Regulator Activity (GO:0019914)
